Organism: Mus musculus
Source: Alliance of Genome Resources curated wild-type expression
Aspect: anatomical structure

Genes expressed here (10):
- Atp1a1 (ATPase, Na+/K+ transporting, alpha 1 polypeptide): (TS27, RNA in situ) PMID:7573462
- Cep164 (centrosomal protein 164): (TS28, knock-in reporter) PMID:31990917
- Dlk1 (delta like non-canonical Notch ligand 1): (TS24, immunohistochemistry) PMID:30888503; (TS24, RNA in situ) PMID:30888503
- Fbn2 (fibrillin 2): (TS24, RNA in situ) PMID:7744963
- Hmgn2 (high mobility group nucleosomal binding domain 2): (TS25, RNA in situ) PMID:9727833
- Hoxb5 (homeobox B5): (TS25, immunohistochemistry) PMID:9450632; (TS24, immunohistochemistry) PMID:9450632; 1 more
- Kcnj13 (potassium inwardly-rectifying channel, subfamily J, member 13): (TS28, knock-in reporter) PMID:26402555
- Nkx2-9 (NK2 homeobox 9): (TS28, knock-in reporter) PMID:17079460
- Scgb1a1 (secretoglobin, family 1A, member 1): (TS27, RNA in situ) PMID:11238885
- Sod1 (superoxide dismutase 1, soluble): (TS24, immunohistochemistry) PMID:18716442

Structure: terminal bronchiole epithelium
Identifier: EMAPA:36283
Parent terms: is a bronchiole epithelium; part of terminal bronchiole
